Organism: Arabidopsis thaliana
Source: Gene Ontology annotations
Aspect: biological process
Evidence codes: IMP mutant phenotype

Genes annotated directly (1):
- AT3G56580 (RING/U-box superfamily protein): acts upstream of or within, IMP PMID:23415322

GO term: negative regulation of L-proline biosynthetic process
Any process that stops, prevents or reduces the frequency, rate or extent of L-proline biosynthetic process.
Identifier: GO:1902006
Synonyms: down regulation of proline anabolism; down regulation of proline biosynthesis; down regulation of proline biosynthetic process; down regulation of proline formation; down regulation of proline synthesis; down-regulation of proline anabolism
Parent terms: is a negative regulation of small molecule metabolic process; is a regulation of L-proline biosynthetic process; is a negative regulation of amino acid biosynthetic process
Regulates: negatively regulates L-proline biosynthetic process
